# THIORPHAN

Organism: Homo sapiens
Source: Probes & Drugs

Targets (10):
- ECE1 (endothelin converting enzyme 1): biochemical pActivity 8.1
- ALDH1A1 (aldehyde dehydrogenase 1 family member A1): biochemical pActivity 4.4
- MME (membrane metalloendopeptidase): biochemical pActivity 8.33
- NPTXR (neuronal pentraxin receptor): biochemical pActivity 5.75
- ACE (angiotensin I converting enzyme): biochemical pActivity 6.5
- BLM (BLM RecQ like helicase): biochemical pActivity 5.55
- MAPT (microtubule associated protein tau): biochemical pActivity 4.4
- FFP: biochemical pActivity 6.1
- BLANDM-1: biochemical pActivity 5.75
- NPEPPS (aminopeptidase puromycin sensitive): biochemical pActivity 4.24
